neutrophil migration
Danio rerio, ZFIN single-gene phenotypes, by affected structure or process

The movement of a neutrophil within or between different tissues and organs of the body.

Identifier: GO:1990266
Parent terms: is a granulocyte migration
Child terms with annotated genes: neutrophil chemotaxis (5)
Aspect: biological process

Genes whose perturbation gives this phenotype (3):
- c3a.1 (complement C3a, tandem duplicate 1): (decreased rate) c3a.1<sa31241/sa31241>; uwm7Tg/uwm7Tg ZDB-PUB-201002-161
- cftr (CF transmembrane conductance regulator): (increased occurrence) cftr<pd1049/pd1049>; nz50Tg ZDB-PUB-150117-5
- trim33 (tripartite motif containing 33): (decreased process quality) trim33<t30813/t30813>; i114Tg; ump2Tg ZDB-PUB-170721-7

Further genes annotated to more specific terms (5):
clint1a spint1a lta4h duox nsmaf
